WWE domain
Homo sapiens, Harmonizome dataset InterPro Predicted Protein Domain Annotations

Link: https://www.ebi.ac.uk/interpro/entry/IPR004170
Set type: protein domain
Association: protein-protein domain associations by sequence similarity to domain signatures
Measurement: association by computational motif search

Genes (12):
- DDHD2 (DDHD domain containing 2)
- DTX1 (deltex E3 ubiquitin ligase 1)
- DTX2 (deltex E3 ubiquitin ligase 2)
- DTX4 (deltex E3 ubiquitin ligase 4)
- HUWE1 (HECT, UBA and WWE domain containing E3 ubiquitin protein ligase 1)
- PARP11 (poly(ADP-ribose) polymerase family member 11)
- PARP12 (poly(ADP-ribose) polymerase family member 12)
- PARP14 (poly(ADP-ribose) polymerase family member 14)
- RNF146 (ring finger protein 146)
- TIPARP (TCDD inducible poly(ADP-ribose) polymerase)
- TRIP12 (thyroid hormone receptor interactor 12)
- ZC3HAV1 (zinc finger CCCH-type containing, antiviral 1)
